Gene list: Top 500 down genes for SARS-CoV-2 early infection in human male blood from GSE161731
Species: Homo sapiens
Database: Enrichr library COVID-19 Related Gene Sets 2021
Study: GSE161731
Set type: gene sets from coronavirus studies: infection signatures, host interactors and screen hits
Resource: https://maayanlab.cloud/covid19/

Genes (497):
ABCA5, ABCC5, ABCD3, ABCE1, ABHD3, ABRAXAS1, AFF1, AFF4, AGO3, AGTPBP1, AHNAK, AKAP11, AKAP9, ALG13, AMY2B, ANAPC4, ANGEL2, ANGPT1, ANKRD10, ANKRD12, ANKRD44, ANKRD49, AP1S2, ARGLU1, ARID4A,
ARID4B, ARL14EP, ASH1L, ASXL2, ATG12, ATG2B, ATL2, ATM, ATOSA, ATP2B1, ATP2C1, ATP7A, ATRX, B4GALT6, BAZ2B, BBIP1, BBX, BCLAF1, BDP1, BIRC2, BIRC3, BIRC6, BLOC1S2, BLTP1, BNIP3L,
BOD1L1, BPNT2, BPTF, BRAF, BRD10, BRWD1, BRWD3, BTAF1, BTF3L4, CACNB4, CAPZA2, CARD8, CASP3, CBX3, CCAR1, CCDC146, CCDC186, CCDC66, CCDC88A, CCNL1, CD46, CD47, CDC14A, CDC42SE2, CDC50A,
CEP112, CEP192, CEP295, CEP350, CEP57, CEP95, CERT1, CETN3, CFAP36, CGGBP1, CHD1, CIAO2A, CLDND1, CLEC2B, CLEC2D, CLK1, CLK4, CMPK1, CNOT6L, CNST, COMMD6, COPS2, COX20, COX6C, COX7B,
CRBN, CREB1, CREBZF, CSAD, CYLD, CYP4V2, DCUN1D1, DDHD1, DDX39B, DDX3X, DDX5, DEK, DENND4A, DHX36, DICER1, DIP2A, DMXL1, DMXL2, DNAJC10, DOCK11, DPP8, DYNC1LI2, DYNLT2, ECHDC1, EDRF1,
EEF1A1, EEF1B2, EFR3A, EIF1AX, EIF3E, EIF4A2, EIF5, ELK4, EML4, EPM2AIP1, ERBIN, ERGIC2, EVI2A, EXOC5, FAM111A, FAM204A, FAR1, FBXO11, FBXO3, FBXW7, FEM1B, FGFR1OP2, FMR1, FNBP4, FRY,
FRYL, FYRD1, FYTTD1, GCC2, GIMAP2, GNAI1, GNL3, GOLGA4, GOLGA8B, GOLM2, GOPC, GPATCH11, GPBP1, GPCPD1, GSAP, H1-3, H4C3, HAUS3, HEATR5B, HECA, HERC1, HERC4, HINT1, HIPK3, HIVEP1,
HMGB1, HNRNPH1, IDI1, IL6ST, INO80D, INTS6L, ITGA4, ITPR2, ITSN2, JMJD1C, KAT2B, KATNBL1, KDM3A, KIF5B, KLHL9, KLRB1, KLRC4, KMT2A, KMT2C, KRR1, KTN1, LGR4, LNPEP, LPGAT1, LRRK2,
LSM8, LUC7L3, LYST, MACF1, MAN1A2, MAN2A1, MAP3K2, MAP4K5, MAP9, MAPK8, MARCHF6, MBNL1, MDM4, MED13, MED13L, MED23, METTL4, MFN1, MGA, MGAT4A, MICU3, MINDY2, MOB1B, MON2, MRFAP1L1,
MS4A1, MTERF2, MYCBP2, MYNN, MYSM1, N4BP2L1, N4BP2L2, NAA15, NAA16, NAE1, NCOA2, NDUFA5, NEMF, NFAT5, NFYB, NIPBL, NKAPD1, NKTR, NOP58, NR1D2, NR2C1, NR3C1, NSUN6, NUFIP2, NUP160,
ODF2L, ODR4, OGFRL1, OGT, OPA1, ORMDL1, OSBPL8, PAN3, PAPOLA, PAXBP1, PBRM1, PCF11, PCGF3, PCMTD2, PCNP, PDCD10, PDE3B, PDE7A, PDS5A, PEX2, PFDN4, PFDN5, PGGT1B, PHC3, PHF20,
PHF20L1, PHIP, PIK3R1, PIKFYVE, PKN2, PLEKHF2, PNISR, PNN, PNPLA8, POLI, POLR2B, POLR2K, POU5F2, PPIG, PPIL3, PPIP5K2, PPP1CB, PPP1R12A, PPP4R3A, PPP4R3B, PPTC7, PPWD1, PRKAA1, PRKAB2, PRKDC,
PRP4K, PRPF39, PRRC2C, PSMC6, PTAR1, PUM2, RABEP1, RABGGTB, RAD50, RALGPS2, RANBP2, RAP1B, RB1CC1, RBAK, RBIS, RBM25, RBM39, RCOR3, RECQL, RELCH, RELL1, REV1, RGS18, RHOQ, RICTOR,
RIF1, RNF11, RNPC3, ROCK1, RORA, RPL11, RPL21, RPL23, RPL26, RPL27, RPL30, RPL31, RPL34, RPL35A, RPL39, RPL5, RPL7, RPL9, RPS15A, RPS17, RPS18, RPS21, RPS24, RPS27, RPS27A,
RPS27L, RPS29, RPS3A, RPS6KA3, RPS6KA5, RPS7, RRM2B, RSBN1L, RSF1, RSL24D1, RSRP1, SACM1L, SBNO1, SCGB2B2, SCLT1, SEL1L, SENP6, SESN3, SF3B1, SH2D1A, SH3D19, SHOC2, SLC23A2, SLC30A6, SLC38A2,
SLC7A6, SLK, SLMAP, SMC4, SMC6, SMCHD1, SMG1, SNX13, SNX14, SON, SP3, SPOPL, SREK1, SRSF1, SRSF10, SRSF11, SRSF2, SRSF7, STX16, STX7, SUGP2, SUN1, SYNE1, SYNE2, TACC1,
TAF1, TAF1D, TANK, TARBP1, TAS2R20, TASOR, TBC1D4, TBL1XR1, TC2N, TET2, THAP12, THOC2, TIA1, TM9SF3, TMA7, TMEM126B, TMEM161B, TMEM167A, TMEM243, TNRC6B, TOMM20, TOMM7, TOPORS, TPT1, TRA2A,
TRAPPC8, TRIM33, TRIP11, TRPM7, TSNAX, TTC13, TTC14, TUT4, TXNDC9, U2SURP, UBA3, UBE3A, UBN2, UBR5, UBXN4, UNKL, UQCRB, USF3, USP1, USP12, USP15, USP16, USP24, USP33, USP34,
USP9X, UTRN, UVSSA, VCPIP1, VEZT, VPS13C, VPS29, VPS36, WAPL, WASHC4, WDR75, XPO1, XRN1, ZBED5, ZBTB1, ZBTB18, ZBTB34, ZBTB37, ZC3H13, ZC3H6, ZDHHC17, ZEB2, ZFC3H1, ZFX, ZMYM2,
ZMYM6, ZNF140, ZNF195, ZNF224, ZNF24, ZNF26, ZNF267, ZNF281, ZNF292, ZNF33A, ZNF404, ZNF451, ZNF493, ZNF638, ZNF655, ZNF708, ZNF776, ZNF780A, ZNF83, ZNF85, ZNF91, ZRANB2
